DICYCLOHEXYLCARBODIIMIDE
Homo sapiens, DSigDB

Evidence: PubChem bioassay activity

Targets (6):
- AR (androgen receptor): Potency 24.5442 uM
- CXCL8 (C-X-C motif chemokine ligand 8): Potency 53.0804 uM
- CYP19A1 (cytochrome P450 family 19 subfamily A member 1): Potency 1.3685 uM
- ESR1 (estrogen receptor 1): Potency 2.4337 uM; Potency 2.4485 uM; ER Potency (uM) 3.3082 uM; ER Potency (uM) 3.45861 uM
- NFE2L2 (NFE2 like bZIP transcription factor 2): Potency 24.3365 uM
- NR1H4 (nuclear receptor subfamily 1 group H member 4)
